Organism: Mus musculus
Source: Gene Ontology annotations
Aspect: molecular function
Evidence codes: IBA biological aspect of ancestor; IEA electronic annotation; IPI physical interaction; ISO sequence orthology

Genes annotated directly (4):
- Bbs1 (Bardet-Biedl syndrome 1): enables, ISO; IBA; IEA
- Ptch1 (patched 1): enables, IBA; IEA; ISO
- Ptch2 (patched 2): enables, IBA; IEA; ISO
- Tmed2 (transmembrane p24 trafficking protein 2): enables, IPI with Smo (occurs in Golgi apparatus; has input Smo) PMID:35353806

GO term: smoothened binding
Binding to a smoothened (smo) protein, which interacts with patched to transmit hedgehog signals.
Identifier: GO:0005119
Synonyms: smo binding
Parent terms: is a G protein-coupled receptor binding
